SNX30 (Homo sapiens): relations recorded in curated interaction databases

SNX30 interacts with ADAM15 (BioGRID) [PMID 16374509]; C10orf88 (BioGRID) [PMID 33961781]; C1orf210 (BioGRID) [PMID 33961781]; CAPZB (BioGRID) [PMID 35271311]; CEP43 (IntAct/BioGRID) [PMID 26638075]; FHIP1A (IntAct/BioGRID) [PMID 34882091]; GBE1 (BioGRID) [PMID 35831314]; HNRNPL (BioGRID) [PMID 28611215]; IFITM3 (BioGRID) [PMID 34709727]; KHDRBS1 (BioGRID) [PMID 22745667]; LAMTOR1 (BioGRID) [PMID 34079125]; MECR (BioGRID) [PMID 33961781]; PRKN (BioGRID) [PMID 35256949, 35509820]; RAB4A (BioGRID) [PMID 34079125]; RAB5A (BioGRID) [PMID 34079125]; RAB7A (BioGRID) [PMID 34432599]; RAB9A (BioGRID) [PMID 34079125]; SNX32 (IntAct) [PMID 23085988]; SNX4 (IntAct/BioGRID) [PMID 23085988, 28514442, 33961781, 35271311]; STX7 (BioGRID) [PMID 34079125]; TGOLN2 (IntAct/BioGRID) [PMID 29568061]; TOP3B (BioGRID) [PMID 35748872]; VIRMA (BioGRID) [PMID 29507755].